metallopeptidase activity
Bos taurus, Gene Ontology annotations

Catalysis of the hydrolysis of peptide bonds by a mechanism in which water acts as a nucleophile, one or two metal ions hold the water molecule in place, and charged amino acid side chains are ligands for the metal ions.

Identifier: GO:0008237
Parent terms: is a peptidase activity
Child terms with annotated genes: metalloendopeptidase activity (110); metalloexopeptidase activity (61); metal-dependent deubiquitinase activity (7)
Aspect: molecular function
Evidence codes: IBA biological aspect of ancestor; IDA direct assay; IEA electronic annotation; ISS sequence or structural similarity

Genes annotated directly (8):
- ADAMTS5 (ADAM metallopeptidase with thrombospondin type 1 motif 5): enables, IDA PMID:19586907; IEA
- ADAMTS4 (ADAM metallopeptidase with thrombospondin type 1 motif 4): enables, IDA PMID:19586907; IEA; ISS
- ACE2 (angiotensin converting enzyme 2): enables, IEA; IBA
- ADAM10 (ADAM metallopeptidase domain 10): enables, IEA; ISS
- ACE3 (angiotensin I converting enzyme 3): enables, IEA; IBA
- AFG3L2 (AFG3 like matrix AAA peptidase subunit 2): enables, ISS
- ACE (angiotensin I converting enzyme): enables, IEA; IBA
- BRCC3 (BRCA1/BRCA2-containing complex subunit 3): enables, ISS; IEA

Genes annotated directly: enables, IEA (102):
A0A3Q1LHS9, A0A3Q1LPJ9, A0AAA9TWN4, ADAM11, ADAM12, ADAM15, ADAM17, ADAM18, ADAM19, ADAM1C, ADAM2, ADAM20, ADAM21, ADAM22, ADAM23, ADAM28, ADAM32, ADAM33, ADAM3A, ADAM7, ADAM8, ADAM9, ADAMTS1, ADAMTS10, ADAMTS12,
ADAMTS13, ADAMTS14, ADAMTS15, ADAMTS16, ADAMTS17, ADAMTS18, ADAMTS19, ADAMTS2, ADAMTS20, ADAMTS3, ADAMTS6, ADAMTS7, ADAMTS8, ADAMTS9, AMZ1, AMZ2, ANPEP, AOPEP, ASTL, BMP1, DPP3, ECE1, ECE2, ECEL1, ENPEP,
ERAP1, ERAP2, G5E622, G5E6C5, KEL, LNPEP, LOC100847151, LOC101910148, LOC112441463, LOC112442047, LOC112442048, LOC112445787, LOC112447767, LTA4H, LVRN, MEP1A, MEP1B, MIPEP, MME, MMEL1, MMP1, MMP11, MMP12, MMP13, MMP14,
MMP15, MMP16, MMP17, MMP19, MMP2, MMP20, MMP23, MMP24, MMP25, MMP27, MMP28, MMP3, MMP7, MMP8, MMP9, NLN, NPEPPS, PAPPA, PAPPA2, PHEX, RNPEP, RNPEPL1, THOP1, TLL1, TLL2,
TRHDE, ZMPSTE24

Further genes annotated to more specific terms (69):
- A0A3Q1M7H9
- A0A3Q1MCJ8
- A0AAA9S380
- AFG3L1 (AFG3 like matrix AAA peptidase subunit 1)
- AGBL1 (AGBL carboxypeptidase 1)
- AGBL2 (AGBL carboxypeptidase 2)
- AGBL3 (AGBL carboxypeptidase 3)
- AGBL5 (AGBL carboxypeptidase 5)
- AGTPBP1 (ATP/GTP binding carboxypeptidase 1)
- ATP23 (ATP23 metallopeptidase and ATP synthase assembly factor homolog)
- CNDP1 (carnosine dipeptidase 1)
- CNDP2 (carnosine dipeptidase 2)
- COPS5 (COP9 signalosome subunit 5)
- CPA1 (carboxypeptidase A1)
- CPA3 (carboxypeptidase A3)
- CPA4 (carboxypeptidase A4)
- CPA5 (carboxypeptidase A5)
- CPA6 (carboxypeptidase A6)
- CPB1 (carboxypeptidase B1)
- CPB2 (carboxypeptidase B2)
- CPD (carboxypeptidase D)
- CPE (carboxypeptidase E)
- CPM (carboxypeptidase M)
- CPN1 (carboxypeptidase N subunit 1)
- CPO (carboxypeptidase O)
- CPQ (carboxypeptidase Q)
- CPXM1 (carboxypeptidase X, M14 family member 1)
- CPXM2 (carboxypeptidase X, M14 family member 2)
- CPZ (carboxypeptidase Z)
- DNPEP (aspartyl aminopeptidase)
- DPEP1 (dipeptidase 1)
- DPEP2 (dipeptidase 2)
- EIF3F (eukaryotic translation initiation factor 3 subunit F)
- EIF3H (eukaryotic translation initiation factor 3 subunit H)
- ERMP1 (endoplasmic reticulum metallopeptidase 1)
- FOLH1 (folate hydrolase 1)
- IDE (insulin degrading enzyme)
- LAP3 (leucine aminopeptidase 3)
- LMLN (leishmanolysin like peptidase)
- MATCAP1 (microtubule associated tyrosine carboxypeptidase 1)
- MBTPS2 (membrane bound transcription factor peptidase, site 2)
- METAP1 (methionyl aminopeptidase 1)
- METAP1D (methionyl aminopeptidase type 1D, mitochondrial)
- METAP2 (methionyl aminopeptidase 2)
- MPND (MPN domain containing)
- NAALAD2 (N-acetylated alpha-linked acidic dipeptidase 2)
- NRDC (nardilysin convertase)
- NUDT16 (nudix hydrolase 16)
- OMA1 (OMA1 zinc metallopeptidase)
- PEPD (peptidase D)
- PITRM1 (pitrilysin metallopeptidase 1)
- PMPCA (peptidase, mitochondrial processing subunit alpha)
- PMPCB (peptidase, mitochondrial processing subunit beta)
- PRCP (prolylcarboxypeptidase)
- PREP (prolyl endopeptidase)
- RCE1 (Ras converting CAAX endopeptidase 1)
- SPG7 (SPG7 matrix AAA peptidase subunit, paraplegin)
- SPRTN (SprT-like N-terminal domain)
- STAMBP (STAM binding protein)
- STAMBPL1 (STAM binding protein like 1)
- TRABD2B (TraB domain containing 2B)
- UQCRC2 (ubiquinol-cytochrome c reductase core protein 2)
- VASH1 (vasohibin 1)
- VASH2 (vasohibin 2)
- XPNPEP1 (X-prolyl aminopeptidase 1)
- XPNPEP2 (X-prolyl aminopeptidase 2)
- XPNPEP3 (X-prolyl aminopeptidase 3)
- YBEY (ybeY metalloendoribonuclease)
- YME1L1 (YME1 like 1 ATPase)
